DNA-directed RNA polymerase II, holoenzyme (GO:0016591)
Danio rerio, FishEnrichr library GO Cellular Component 2018

Set type: genes annotated to a Gene Ontology cellular component

Genes (62):
polr2c tbp polr2g taf9 gtf2h4 paf1 cdc73 ercc3 gtf2h2 taf7 taf8 leo1 uri1 med4 taf4b rtf1 gtf2e2 ctdp1 polr2i taf1 taf3 gtf2f2b rpap2 cxxc1b med18
polr2f ctr9 polr2eb polr2j med14 mnat1 taf13 cxxc1a med6 gtf2a1 polr2k polr2b polr2h polr2l med17 gtf2e1 med8 polr2a skic8 polr2ea gtf2a2 gtf2h3 tbpl1 taf6 taf4
supt3h polr2d gtf2f2a taf11 taf6l si:dkey-219c3 taf2 gtf2a1l gtf2h1 med31 tbpl2 taf12
